Organism: Homo sapiens
Source: Harmonizome dataset GeneRIF Biological Term Annotations
Set type: biological term
Association: gene-biological term associations from literature-supported statements describing functions of genes
Measurement: association by literature curation

Genes (1676):
TSHR, OSTF1, ADRB2, NES, B2M, ERBB3, AR, CCR6, MC4R, GRM3, ESYT3, MMP2, ADRA1D, ISCU, MAPT, ZBTB25, RARA, TECTA, TNNI3, HSPD1, APOC1, MAP2, RETNLB, DEFB1, SLC29A1,
RACGAP1, SMC1A, NOB1, ALOX15B, DIABLO, JAZF1, LRP1, SPP1, CLN3, SLC11A2, IGF1, KCNK5, PSMD1, MED1, ICOSLG, DNAJC13, ESYT2, SPINK1, TSLP, FCGR2B, CD55, VAV1, ATP1A2, CD38, ANGPT2,
IL16, ABCC8, ENPP2, PSEN2, GLO1, PDPK1, SPRED1, PTGS2, IDO1, ADAP1, ITGB2, GJA5, RAC1, PRDX1, PTK2, CCNA2, MCC, NIPBL, C4BPB, CXCL9, ALKBH1, EPAS1, ADAM10, CCN1, KDM6B,
SLCO2B1, IL1R1, NOX4, AFP, MEN1, EBAG9, EVC, NOX5, HSF1, BCO1, IL1RN, COPS8, TNF, SARS2, ERCC6, MYB, LEP, GSTP1, MFN2, CXCR3, DLG4, RGS4, DNM1L, IL17A, JUND,
TNFSF14, PRKDC, KCNJ11, MYH9, CD19, PNPT1, ABCB11, RHOG, KLF2, PKD1, CHD1, MPG, SREBF2, PIK3CG, SPTAN1, CFLAR, IL6R, CST3, MTFMT, SLC15A2, PPRC1, CD276, OPRM1, MCOLN3, KLF1,
NGFR, LGALS3, ERRFI1, LMNA, BDNF, SRFBP1, IL10, EPHB3, TWIST1, PCBD2, IFI16, PLCB4, TPD52, TLR1, P2RX3, OTX2, TCERG1, TP73, PAX5, ZAP70, IGFBP5, PROCR, NTS, VWF, F2,
CFHR3, SUZ12, ATP2B4, LEPR, PRKD1, NPHS2, PROS1, RASSF1, BAG1, APOA4, MAOA, TAF15, MIR499A, KLRG1, LTA, CENPA, KCNQ2, TERT, SLC1A1, MSLN, KCNK2, CHMP4A, HTT, CDKN2A, CRYAB,
NOS2, CEACAM16, PCNA, SELP, PSTPIP1, GET3, APOC3, MIR106B, TUBB, GJB1, CIDEA, KIF2A, NOVA1, ADIPOQ, HSPA1A, IL33, GSTT1, NFE2L2, C9orf72, NEDD4, MPST, WRN, TRPC3, SLC6A1, CA1,
NHERF1, RASL11B, XRCC3, PDGFA, PCSK9, MMP13, PRKN, PLA2G4A, UHRF1, RELN, IRF2, TRIM21, SOST, SLC6A2, HSPB1, F7, SPAM1, KRT8, ERVW-1, RPS6, CD99, ATP7B, WT1, CA2, KIN,
DEFA5, DRD4, TP63, ELANE, CDH2, JUN, BBC3, GABRA3, CTSK, CAMK1D, TRIB1, MBD2, CD34, SLC4A11, TRRAP, HMOX2, ALDH3A1, RTN4, SMARCAD1, HMBS, MYC, KCNJ2, ACTR2, IL1B, CTNNB1,
FLT3, BST2, HPSE, CHRM1, GDF5, APOE, E2F7, HPN, NOD2, MECP2, TNFSF13B, YBX1, DUSP4, GDF15, TYK2, IL2RG, MMP3, LILRB2, PAX2, CAMK4, PTPRD, FLOT1, AVP, NFATC1, SYNM,
SP1, STC1, BAIAP2, DDX6, EN2, RYR1, HYAL2, RORA, HGF, FOXO3, CCL2, GNAI3, VLDLR, PAX3, PTX3, ATP2B1, HDAC3, UGT1A9, ADM2, GHRH, KLK3, VEGFA, HEXB, PRDM1, SCN4B,
EWSR1, CHEK1, HM13, ERCC1, RDH12, SOD3, SAMD9, UBE2G2, RHO, TGFB3, HOXA9, ARG2, TPM1, COPS5, HBB, ACHE, SIRT6, PLG, ALOX15, NDRG1, MIR1225, ARMS2, GHR, OIT3, FGD1,
HP, AGTR1, CYP4A22, FCER2, WNT2, PSCA, TAC4, ING1, IL9R, DMPK, SLC27A1, MIR28, FNDC5, MBL2, ENG, PCSK5, SREBF1, FOXM1, CD244, TOX4, SLC9C1, IL12A, AQP9, DUSP7, TMPRSS2,
SMC3, SLC25A19, ANGPTL4, KRT17, NRP1, C3, IL7R, FGFR3, SNX3, BNIP3, DKC1, RPS6KA3, INSIG1, CYBA, CARM1, EPCAM, KRAS, CDKN1A, ZFP36, GCK, FGFR1, HDAC1, AIP, ITCH, IL4R,
GSK3B, AKAP12, PER3, CCND1, NOS3, IGFBP1, ATP6AP2, PCSK1, SQSTM1, RPS6KA1, KCNJ3, FCGR3A, GRB7, BMP7, CASP1, PRKAA1, SCNN1A, KCNQ1, HMGA2, CLDN4, C5AR1, INPP5D, MYO5A, SFN, ARF6,
TERF1, NCOA1, IKBKB, TNFRSF6B, EYA4, KCNJ1, NEUROD1, BGN, TBX21, E2F3, PNKD, NR5A1, INSL3, HNF4A, SULF1, PPARG, PIK3CA, PARP1, NDFIP1, STK25, IL11, CNDP1, RIPK1, SOX2, CLPB,
CRP, ACTB, CYP1A2, PTPN23, SLC22A1, CETP, HPRT1, ACTN4, WWTR1, CD151, PTEN, ALOX12, ERBB2, NFIB, KLRD1, IL4, HSD11B1, GRIA2, HCFC1, SNAI1, CCAR2, CFHR1, MCAM, MRE11, PGR,
SELE, PRKCZ, CHIT1, ANGPT1, GRIN2B, AAGAB, XRCC4, RGS14, EDN3, CCNE1, TIMP1, IL2, MIR302A, PDSS1, ITGB3, AIMP1, RUVBL1, RNASE7, GH1, SRPK1, HOXD3, RB1, LAYN, C4B, CD163,
NCR2, JAM3, BCL2, TJP1, VHL, HDAC5, SLC8A3, SUMO2, GSTM1, DEAF1, PCDHA@, FCGR1A, ID4, ASCL1, TREM2, NQO2, CSK, ID2, TGFBI, KDR, CIB1, HSPG2, TAC1, AMH, VAMP4,
SKP2, NR2C2AP, CD274, EML4, KLRC1, CASP9, EIF3E, STEAP4, VCAN, WWP1, CAPN3, CX3CR1, UBC, ADD1, NR5A2, AKT1, ESYT1, MIR122, KLF6, PPP2R5C, RECK, TPT1, HMGB1, GRIN1, FTO,
PRSS21, MUTYH, CTSC, SULF2, EZR, MIR26A1, DUSP6, BGLAP, ACTN3, FASN, CFL1, CASR, ZMPSTE24, EP300, C1R, CLDN1, CDH1, WWC1, MAPK1, GSK3A, MC1R, FRAT1, MST1R, CYP27B1, MECOM,
NR2F6, MUC1, CREBBP, CES1, KIR2DL1, STX6, FGF10, FMO3, CXCL10, PLAU, EDN2, NAT1, GRM2, PTPN13, CD177, SHMT1, CKAP4, HACE1, E2F1, SMARCB1, PRKCB, SNAP25, CASP14, KLK1, ITGB4,
PPBP, ACTR3, WIF1, CP, GNRH2, AMD1, EIF4E, PRPH2, SLC22A3, PDIA3, CASP3, CYP4A11, SMARCAL1, CXCL11, AHSG, NRXN3, DEK, NAA10, MTNR1A, VRK1, CCR7, NCOA2, MIR370, PRKCQ, FASLG,
SELENOK, PAEP, RYR2, RACK1, ETS1, LRP5, STN1, PPARGC1A, KLK7, IMPDH2, IGF2, BMP4, PTGS1, PTPN6, C1S, LNPEP, APOB, PML, SUOX, SLC2A1, CCL3, DNMT3L, ADAM19, CYP17A1, FKBP8,
PCSK6, HOMER1, DAB2, RIGI, LPL, RUNX2, CDC42, NODAL, IL24, NTN1, ACVR1, HTR1B, PRNP, FILIP1, UMOD, IRF3, MUC4, SOD1, IL1RAP, CXCL12, PCDH17, SLCO5A1, VKORC1, ACTL6A, SFRP2,
IL1A, PCDHG@, IRS1, ZEB1, NOP53, SELL, PEBP1, ATM, USP7, PECAM1, FLG, COMT, CNR1, MTOR, PHF1, BCL6, CD81, PALLD, EDN1, MKI67, SRR, TPM3, MAN1A1, XDH, COMP,
TMED1, YWHAZ, DST, JAK2, MIR92A2, ST8SIA5, DKK1, LDLR, MEFV, ATF6, TPTE2, APLNR, ADRA1A, UGT1A1, PSAP, SULT1E1, TYROBP, FPR1, APOBEC3G, BAK1, POLB, ATG5, SPECC1, OSTM1, CCL5,
ABCE1, CFB, KDM5B, CYP1A1, IL21, MAZ, SRPRB, TECTB, CNR2, WNT7B, PTPN1, ITGA3, PDCD4, STMN1, SLC5A5, TOP2B, ACE, TNFRSF11A, THRSP, AURKB, TGIF1, RGS5, SERPINB3, NCF4, MYCN,
PLA2R1, FLI1, AKT3, ELN, VTN, TOP2A, PCDH12, MIR10B, RPA1, INHBA, NBN, PPP1R10, MIR128-1, BSG, SLC30A7, VCAM1, SORBS1, LGALS1, GREB1, ABCB1, COIL, ITGA5, SNAI2, GAD1, NTRK1,
TPK1, ADORA2A, CCN2, CHUK, GREM1, CHMP4B, POMC, AHI1, RNF20, FLT1, HDAC6, ESRRA, CYP2C19, PPARD, SCNN1B, CBLL1, ABCC10, ABCG2, TSPO, COLEC11, AOC3, EPO, DUX4L1, SLCO1B1, ADAM12,
CACNA1D, IFNB1, CEBPB, SOCS3, MTDH, ATP1A3, ITGB5, ING4, STING1, GAPDH, FOXP3, CERK, TRDMT1, TAF4, APOA1, CD44, ACTN1, XIAP, C1QA, GJB2, MAP3K5, USF2, HSP90AA2P, UBD, PTTG1,
MUC5AC, PYCARD, KAT5, CYP1B1, PSEN1, HLTF, PRKCD, OSM, MAOB, BRAF, PCOLCE, POU4F3, YARS1, IGF1R, BCO2, MBOAT4, HOXA6, ZNF804A, AGL, TNFSF10, RPE65, TCF7, TRPV1, OXT, PTPN22,
TNKS, G6PC2, MFSD8, SELENOS, PLEKHF2, FXN, MYO6, PAX6, TACR3, BTRC, PF4, TFAP2A, CX3CL1, HMGCL, MIR148B, ALDH1A1, ACACB, OASL, PAPPA, MIR223, NRBP1, XPO1, VAPB, ORMDL3, YWHAG,
HABP4, TARDBP, FAS, DNMT3A, PTGER2, BANF1, PDGFRA, SLC3A2, CKM, ANKS1B, FUS, FCRL3, FOLH1, CALCA, SRC, AGO2, SRSF7, EDNRB, TACR1, FOSL2, MIR92A1, INS, FERMT1, CYB5R3, BRCA2,
KLF4, HLA-DRB1, SEC61B, ADM, SPTBN1, DEFB4A, HMMR, STAT5B, FOXO1, UGT2B17, ADRA1B, TFR2, IL12B, LIMK1, ICAM1, COCH, GC, KCNMA1, AMY1A, A4GALT, PNPLA3, MT1E, MAPK9, HLA-B, PRKCA,
F2RL2, MAPK14, ITPR3, DEFB103B, AQP3, MIR126, HSPA4, SHB, NELFCD, FN1, SLC25A20, ALK, PCBP2, GRP, TERC, TLR3, MTM1, ZNF512B, ARSA, CGA, STS, ADAMTS9, POU2F1, COL1A1, FH,
SOCS1, IL18, STAT1, CDK2, IGF2R, LCT, TNFSF9, ILK, HCN2, PON1, CXCR6, MSH2, CDK9, MAPRE3, CLU, SH3GL1, MSI1, TNFRSF1A, MIR34A, NEWENTRY, ADA, FOXA1, ADK, P2RY12, NELFB,
PLAUR, MIR17, OPN4, FSHR, TDG, DISC1, HSP90AB1, FABP4, SLC24A2, HCN4, GAB1, SLC6A4, LMTK2, LEPQTL1, PIN1, PCMT1, SNCA, CSF3R, RALGPS1, KEAP1, CFH, GPER1, FLT3LG, ITGA7, MYH10,
SLC39A6, HRG, PALB2, NLRP3, PMP22, M6PR, EGR1, PIK3C3, MYOD1, HJV, CEACAM8, CD27, RIC8A, MMP14, KPNA2, NOX1, F5, MR1P1, PELP1, AQP12A, CDC73, IL32, AQP5, TFRC, FDPS,
CD209, SCTR, KCNA3, JUP, WNT1, NAT2, CDK4, CRHR1, TLR9, HPX, KIT, MAP2K2, F2RL1, MAP3K8, IKZF1, PREX1, MDM4, PTAFR, CATSPER3, TNFRSF8, LRRK2, ITGA6, UTS2, YEATS4, MIR149,
SCN5A, SELENOP, IGFBP2, ADARB2, CEBPA, TFF3, AHSP, NCAM1, GRN, NNMT, GDF9, CMIP, S100B, PXN, MAP3K4, NQO1, IL6, CTSD, WNT3A, MYD88, CXCL8, ARRB2, HNRNPL, NELFA, MDM2,
CHRM3, ARNT, IL17RD, ATP11B, CXCR2, TGFBR1, NET1, NUB1, CHM, MTARC1, TIMP3, TXNL4B, LBP, LTF, ELAVL1, ROCK2, SPINK6, GNAS, NR2E1, SLCO1A2, PGLYRP3, HOXD10, EN1, AURKA, BMP15,
KIR3DL1, IFIT2, PITX1, NR3C2, LYZ, MST1, CAPG, ANXA1, ATP2B2, SERPINA1, HAX1, EXOC5, NDEL1, KNTC1, TMSB4X, UBE2I, IGFBP3, SLC25A4, NME1, PARK7, GHRL, SMARCA4, CXCL2, BAX, CHEK2,
IFNGR2, TIMP2, PROX1, DRD3, TGFB2, KDM5A, CDKN1C, CCNB1, ABCG1, NCR1, APLN, NAMPT, PTPN2, YWHAQ, LMO2, IKBKE, MAPRE1, HEPACAM, BIRC5, ITGAV, LCN2, CLEC4E, CXCR5, PDGFRB, GATA2,
ALDH2, DPP4, SST, DNMT3B, AKR1C3, RPS6KB1, CHI3L1, FBN1, TSC1, SIX3, CXCR4, PNKP, POU4F1, GRM8, TCF7L2, CSF1, MITF, ESR2, CCL11, MIR373, GZMB, SIRT3, SMYD3, IAPP, ERG,
NR2F1, SERPINB4, CAV1, HES6, FUT2, MIR1915, ANKK1, FHIT, RCAN1, ADGRL4, SUMO3, GON4L, FANCG, ABCC4, NRG1, HLA-G, ABCD1, GDNF, NTRK3, GNAI1, AXL, PCK1, LOXL2, CSF1R, TNFRSF4,
MIR335, TRPM5, GFAP, ABCC1, TF, AOX1, NOTCH3, USP36, CREB1, TLR2, CDKN1B, BMP2, DKK3, SHOX, REL, HNRNPK, KPNB1, SCARB1, PNPLA2, NCF1, KL, NOTCH1, CTC1, LGMN, CD226,
STIM1, RGS2, PARG, OGT, TRAF2, MYBPC3, NTRK2, FBLN5, CD36, C1QTNF1, HAVCR1, NPC1L1, AIRE, PLCD1, DCLK1, PRELP, RPTOR, CSF2, EIF6, CALB2, NR1I2, NADK2, ALPK1, KCNH1, TP53,
TBC1D3, PRKACA, HNRNPD, WNT5A, VMP1, PROM1, EPHX1, NPSR1, TICAM2, IL27, ZEB2, NR2E3, SPRY2, CCL26, ROCK1, FGF1, CDK1, GLS2, RUNX1T1, OGG1, TPP1, TRPM8, CCN4, XRCC1, HSD11B2,
GAL, ATF4, AFM, S100A9, PTPN11, KCNH3, COL27A1, DCK, USP17L2, NAA50, DRD2, ITPR1, CUX1, DUSP1, ACADS, SLC6A3, CYP19A1, PSME3, CTF1, PROK2, MRC1, CD68, BUB1, CCR5, ABCA1,
RICTOR, PRL, AKT2, VIM, NR1I3, FKBP5, C1QC, GP6, CXCL13, RAD52, APOBEC3C, MCM7, NCOA3, AJUBA, E2F4, CD47, MRPS12, PHLPP1, RET, MT-ATP6, S100A8, SLC30A4, CRYAA, CYCS, FABP1,
CDON, PON3, NFKB1, GADD45B, SFTPA1, NKX2-3, CYB5B, YES1, RHOA, CHRNA7, DAXX, CCL28, ITLN1, SCARB2, POLD2P1, CNTNAP2, TSGA10, NDE1, APP, PCDHB@, SF3B1, CFTR, POU2F2, G0S2, ITGB1,
UGGT1, IL22, MTARC2, GPX1, MAD2L1, VDR, EPB41L3, REN, BACH1, PTPA, MX1, BAD, HSPA9, SETDB1, TRPC1, ATP1A1, MMP9, TNFSF13, LYVE1, GRK2, LILRA3, PTGDS, REST, ITGA9, RUVBL2,
NELFE, HSPA2, ASNS, TCAP, FBH1, MLH1, MMP12, CD59, THY1, TRPM7, PINK1, EIF4EBP1, KCNJ5, NCR3, TNFSF11, VCP, GRM5, PON2, HAS1, SLIT2, P2RY6, ID3, RTL1, ARID3A, CDC6,
BCAR1, SEMA4A, GNAQ, SCN4A, TFPI, BCL2L11, FYB1, PLP1, CD74, CD1D, PRKAR2A, BMPR2, IFNA1, CMKLR1, CGN, ID1, CDH5, HDAC2, HES1, UNC13A, TPBG, TMSB10, SOD2, TXN, GRB2,
NFATC2IP, SOX9, CYP2E1, AKT1S1, CCR4, FEN1, IFNG, TNFRSF10B, FKRP, APOA5, VSX1, PHF8, TTN, PRDX5, DLG1, PNMT, TAC3, HTR2A, GRIN2A, HLA-DRA, NF1, POU5F1, ATP6V1C1, SLC39A7, PTH1R,
ANXA2, PTHLH, PBK, EZH2, TRIM50, FABP3, HSP90AA1, PROK1, SLC19A2, CENPW, MGMT, EGF, ESR1, XBP1, MIF, KLK5, NEIL1, C1QB, SLC39A10, NF2, TOP1, NRAS, MT2A, SLC22A8, PPARA,
MTHFR, S1PR1, TRPA1, CRELD2, AQP4, IRF8, HMOX1, SYT1, UCP2, FGF2, SERPINF1, CD14, IER5, KLHL1, LECT2, IGF2BP3, SOX4, CDC20, PLCG1, DICER1, AKR1B1, BIRC7, CDKAL1, ABL1, AGT,
DMC1, MIR203A, VCL, PRKAR1A, NR3C1, MS4A1, LRRC19, ERBB4, SLC22A2, FBXO5, DLL1, ITPKC, S100P, TUBB3, EGFR, OLR1, SLC2A4, LYST, CIP2A, HLA-DQB1, BCL11A, STOX1, BPHL, TELO2, ELK1,
LUM, TLR7, TRPV6, ZBTB7A, BEST1, ECM1, CTLA4, MCOLN2, CHGA, CDK5R1, SERPINH1, TLR4, TOR1A, FOXC2, WFS1, CALR, S100A10, TXNIP, PRKAG2, SERPINE1, HOXB7, EFEMP1, PKP2, TSC2, MS4A2,
TPMT, ADORA3, CYB5A, RARRES2, TLR8, TRPV4, DDIT3, HBA1, SELENBP1, KIF2C, PTPRA, SCNN1G, USF1, COL8A2, MAD2L2, ATXN7, PSIP1, DGKQ, KIFC1, GABRA2, TGFB1I1, BRCA1, RPSA, LPP, CASP8,
RUNX1, TPPP, SHBG, CD40LG, BCL2L1, AGTR2, GCKR, ST3GAL5, ADRB3, NPPB, NR4A2, BCL2L2, DTNBP1, AHR, MIR21, CHD1L, SDHB, PLEC, SERPINB5, ALPP, SUPT3H, CIDEC, TGFB1, HIF1A, PORCN,
CCNA1, MPL, DGKE, MDK, PRPF40A, F3, NEO1, MYH14, FHL2, IRF1, RD3, F8, CSTA, KAT2B, TFAP2B, SERPINB2, CEACAM1, HRAS, CHRM2, PRAME, CYP2C9, HLA-E, CGB3, NUCLEOLIN, TAL1,
MAPK3, CD33, APAF1, SIRT1, ADAR, ADARB1, CCR2, WEE1, PPARGC1B, SAMHD1, PSMD2, SSBP1, IDH1, MMP1, POLL, SLC26A4, EEF1A2, STAG3, IL23A, SOS1, CSF3, NR2F2, FLT4, SPTA1, OPRD1,
KCNE2, FSTL1, FAM32A, FOSB, NEIL3, IRAK4, DSTN, ATR, JAG1, OCRL, ZNF24, TGM1, STAT3, HIC1, CYP2D6, MSH6, SLC7A8, MET, CTCF, SLC4A1, GPR151, NDST1, FNBP1, CEP55, RLN3,
NOTCH4, NPM1, MYO7A, FAF1, ARG1, HTR1A, DCT, CD247, NUP98, AKR1C1, AP2M1, SLBP, NR2C2, MIR96, CCNE2, GCG, FOS, SLC38A2, MCOLN1, UBE3A, GJA1, PLAC1, POLG, FOXP2, SIGLEC9,
NGF

Gene set: such
